# CNR2

Organism: Homo sapiens
Source: Harmonizome dataset Pathway Commons Protein-Protein Interactions
Set type: interacting protein
Association: protein-protein associations from low-throughput or high-throughput protein-protein interaction data
Measurement: association by data aggregation

cannabinoid receptor 2 (macrophage). The cannabinoid delta-9-tetrahydrocannabinol is the principal psychoactive ingredient of marijuana. The proteins encoded by this gene and the cannabinoid receptor 1 (brain) (CNR1) gene have the characteristics of a guanine nucleotide-binding protein (G-protein)-coupled receptor for cannabinoids. They inhibit adenylate cyclase activity in a dose-dependent, stereoselective, and pertussis toxin-sensitive manner. These proteins have been found to be involved in the cannabinoid-induced CNS effects (including alterations in mood and cognition) experienced by users of marijuana. The cannabinoid receptors are members of family 1 of the G-protein-coupled receptors. [provided by RefSeq, Jul 2008] (NCBI Entrez Gene Database, 1269)

Genes (2):
- PSMD2 (proteasome 26S subunit ubiquitin receptor, non-ATPase 2)
- GNA15 (G protein subunit alpha 15)

Link: http://www.ncbi.nlm.nih.gov/gene/1269
